Set: cellular response to glucose starvation
Species: Homo sapiens
Database: Harmonizome dataset GO Biological Process Annotations 2025
Description: Any process that results in a change in state or activity of a cell (in terms of movement, secretion, enzyme production, gene expression, etc.) as a result of deprivation of glucose. (Gene Ontology, GO_0042149)
Link: http://amigo.geneontology.org/amigo/term/GO:0042149
Set type: biological process
Association: gene-biological process associations from curated gene annotations
Measurement: association by literature curation

Genes (44):
- ASNS (asparagine synthetase (glutamine-hydrolyzing))
- ATF4 (activating transcription factor 4)
- ATG14 (autophagy related 14)
- BECN1 (beclin 1)
- BHLHA15 (basic helix-loop-helix family member a15)
- CHKA (choline kinase alpha)
- CPEB4 (cytoplasmic polyadenylation element binding protein 4)
- EIF2AK3 (eukaryotic translation initiation factor 2 alpha kinase 3)
- FOXO3 (forkhead box O3)
- HNRNPA1 (heterogeneous nuclear ribonucleoprotein A1)
- HSPA5 (heat shock protein family A (Hsp70) member 5)
- IFI16 (interferon gamma inducible protein 16)
- ITFG2 (integrin alpha FG-GAP repeat containing 2)
- KAT5 (lysine acetyltransferase 5)
- KICS2 (KICSTOR subunit 2)
- KPTN (kaptin, actin binding protein)
- MTMR3 (myotubularin related protein 3)
- MYBBP1A (MYB binding protein 1a)
- NUAK2 (NUAK family kinase 2)
- PICK1 (protein interacting with PRKCA 1)
- PIK3C3 (phosphatidylinositol 3-kinase catalytic subunit type 3)
- PIK3R4 (phosphoinositide-3-kinase regulatory subunit 4)
- PLIN2 (perilipin 2)
- PLIN3 (perilipin 3)
- PMAIP1 (phorbol-12-myristate-13-acetate-induced protein 1)
- PRKAA1 (protein kinase AMP-activated catalytic subunit alpha 1)
- PRKAA2 (protein kinase AMP-activated catalytic subunit alpha 2)
- PRKAG1 (protein kinase AMP-activated non-catalytic subunit gamma 1)
- PRKAG2 (protein kinase AMP-activated non-catalytic subunit gamma 2)
- PRKAG3 (protein kinase AMP-activated non-catalytic subunit gamma 3)
- RRP8 (ribosomal RNA processing 8)
- SESN1 (sestrin 1)
- SESN2 (sestrin 2)
- SESN3 (sestrin 3)
- SH3GLB1 (SH3 domain containing GRB2 like, endophilin B1)
- SIRT1 (sirtuin 1)
- SUV39H1 (SUV39H1 histone lysine methyltransferase)
- SZT2 (SZT2 subunit of KICSTOR complex)
- TBL2 (transducin beta like 2)
- TP53 (tumor protein p53)
- XBP1 (X-box binding protein 1)
- YWHAG (tyrosine 3-monooxygenase/tryptophan 5-monooxygenase activation protein gamma)
- YWHAZ (tyrosine 3-monooxygenase/tryptophan 5-monooxygenase activation protein zeta)
- ZC3H12A (zinc finger CCCH-type containing 12A)
